regulation of cell differentiation involved in embryonic placenta development (GO:0060800)
Homo sapiens, miEAA, GO Annotations indirect mature

microRNAs (23):
hsa-miR-1247-3p, hsa-miR-1827, hsa-miR-1910-3p, hsa-miR-19b-3p, hsa-miR-2467-3p, hsa-miR-3612, hsa-miR-371a-5p, hsa-miR-377-5p, hsa-miR-4252, hsa-miR-4257, hsa-miR-4537, hsa-miR-455-3p, hsa-miR-515-5p, hsa-miR-6086, hsa-miR-6499-3p, hsa-miR-650, hsa-miR-6511a-5p, hsa-miR-6516-5p, hsa-miR-652-3p, hsa-miR-6715a-3p, hsa-miR-6715b-3p, hsa-miR-6789-3p, hsa-miR-888-5p
